# glypican signaling pathway

Organism: Homo sapiens
Source: Rat Genome Database Pathway Ontology annotations
Evidence codes: EXP inferred from experiment

Glypicans are heparan sulfate proteoglycans represented by six families in mammals. They impact on a number of signaling pathways; the effect on signaling can be either inhibitory or stimulatory, depending on the context. They also appear to integrate directional cues important for neuronal migration, axon guidance and synapse formation.

Genes annotated directly: EXP from PID (37):
- APP (amyloid beta precursor protein)
- BLK (BLK proto-oncogene, Src family tyrosine kinase)
- BMP4 (bone morphogenetic protein 4)
- CRIPTO (cripto, EGF-CFC family member)
- FGF2 (fibroblast growth factor 2)
- FGF7 (fibroblast growth factor 7)
- FGFR1 (fibroblast growth factor receptor 1)
- FGR (FGR proto-oncogene, Src family tyrosine kinase)
- FLT1 (fms related receptor tyrosine kinase 1)
- FURIN (furin, paired basic amino acid cleaving enzyme)
- FYN (FYN proto-oncogene, Src family tyrosine kinase)
- GPC1 (glypican 1)
- GPC2 (glypican 2)
- GPC3 (glypican 3)
- HCK (HCK proto-oncogene, Src family tyrosine kinase)
- LAMA1 (laminin subunit alpha 1)
- LCK (LCK proto-oncogene, Src family tyrosine kinase)
- LYN (LYN proto-oncogene, Src family tyrosine kinase)
- MAPK8 (mitogen-activated protein kinase 8)
- MAPK9 (mitogen-activated protein kinase 9)
- MDK (midkine)
- NRG1 (neuregulin 1)
- PLA2G2A (phospholipase A2 group IIA)
- PRNP (prion protein (Kanno blood group))
- PTCH1 (patched 1)
- SERPINC1 (serpin family C member 1)
- SHH (sonic hedgehog signaling molecule)
- SLIT2 (slit guidance ligand 2)
- SMAD2 (SMAD family member 2)
- SRC (SRC proto-oncogene, non-receptor tyrosine kinase)
- TGFB1 (transforming growth factor beta 1)
- TGFB2 (transforming growth factor beta 2)
- TGFB3 (transforming growth factor beta 3)
- TGFBR1 (transforming growth factor beta receptor 1)
- TGFBR2 (transforming growth factor beta receptor 2)
- VEGFA (vascular endothelial growth factor A)
- YES1 (YES proto-oncogene 1, Src family tyrosine kinase)

Identifier: PW:0000658
Parent terms: is a proteoglycan signaling pathway
